Organism: Danio rerio
Source: Gene Ontology annotations
Aspect: molecular function
Evidence codes: IBA biological aspect of ancestor; IDA direct assay; IEA electronic annotation; ISS sequence or structural similarity

Genes annotated directly (11):
- zng1a: enables, IDA PMID:35584702; ISS
- irgf3: enables, ISS PMID:16277747
- sec14l8 (SEC14-like lipid binding 8): enables, IDA PMID:28463110
- rabl3 (RAB, member of RAS oncogene family-like 3): enables, ISS; IBA
- rragd (ras-related GTP binding D): enables, IBA; IEA
- irgf1: enables, ISS PMID:16277747
- gpn2: enables, ISS; IBA
- srp54 (signal recognition particle 54): contributes to, IBA | enables, IEA; ISS
- irge4: enables, ISS PMID:16277747
- rragcb (Ras-related GTP binding Cb): enables, IBA; IEA
- gpn3: enables, ISS; IBA

Genes annotated directly: enables, IEA (113):
- arf5 (ADP-ribosylation factor 5)
- arhgap35a
- arhgap35b
- arhgap5
- arl10
- arl13a
- arl13b
- arl14
- arl15a
- arl15b
- arl16
- arl3a
- arl5a
- arl6
- arl8a
- arl8ba
- arl8bb
- cdc42l2 (cell division cycle 42 like 2)
- dapk1 (death associated protein kinase 1)
- dnm1a (dynamin 1a)
- dnm2a (dynamin 2a)
- dnm3a (dynamin 3a)
- dnm3b (dynamin 3b)
- eef2a.2 (eukaryotic translation elongation factor 2a, tandem duplicate 2)
- eefsec (eukaryotic elongation factor, selenocysteine-tRNA specific)
- efl1
- ehd2a (EH domain containing 2a)
- ehd3 (EH domain containing 3)
- ehd4 (EH domain containing 4)
- eif5b (eukaryotic translation initiation factor 5B)
- gbp1 (guanylate binding protein 1)
- gbp2 (guanylate binding protein 2)
- gbp3 (guanylate binding protein 3)
- gna11a (G protein subunit alpha 11a)
- gna11b (G protein subunit alpha 11b)
- gna12b
- gna14a (G protein subunit alpha 14a)
- gna15.1 (G protein subunit alpha 15, tandem duplicate 1)
- gna15.2 (G protein subunit alpha 15, tandem duplicate 2)
- gna15.3 (G protein subunit alpha 15, tandem duplicate 3)
- gna15.4 (G protein subunit alpha 15, tandem duplicate 4)
- gnal2 (guanine nucleotide binding protein (G protein), alpha activating activity polypeptide, olfactory type 2)
- gnaq (G protein subunit alpha q)
- gnas (GNAS complex locus)
- gnat2 (G protein subunit alpha transducin 2)
- gnaz (G protein subunit alpha z)
- gtpbp1 (GTP binding protein 1)
- gtpbp1l (GTP binding protein 1, like)
- gtpbp2a (GTP binding protein 2a)
- gtpbp2b (GTP binding protein 2b)
- gtpbp6 (GTP binding protein 6)
- guf1 (GTP binding elongation factor GUF1)
- lrrk1 (leucine-rich repeat kinase 1)
- lrrk2 (leucine-rich repeat kinase 2)
- mfhas1 (multifunctional ROCO family signaling regulator 1)
- mfn1a (mitofusin 1a)
- mfn1b (mitofusin 1b)
- mrasa (muscle RAS oncogene homolog a)
- mxh (myxovirus (influenza virus) resistance H)
- nkiras1 (NFKB inhibitor interacting Ras-like 1)
- nkiras2 (NFKB inhibitor interacting Ras-like 2)
- rab11al (RAB11a, member RAS oncogene family, like)
- rab14l (RAB14, member RAS oncogene family, like)
- rab19 (RAB19, member RAS oncogene family)
- rab20 (RAB20, member RAS oncogene family)
- rab21 (RAB21, member RAS oncogene family)
- rab26 (RAB26, member RAS oncogene family)
- rab27b (RAB27B, member RAS oncogene family)
- rab30 (RAB30, member RAS oncogene family)
- rab32b (RAB32b, member RAS oncogene family)
- rab35a (RAB35, member RAS oncogene family a)
- rab38a (RAB38a, member RAS oncogene family)
- rab38b (RAB38b, member of RAS oncogene family)
- rab5aa (RAB5A, member RAS oncogene family, a)
- rab5b (RAB5B, member RAS oncogene family)
- rab9b (RAB9B, member RAS oncogene family)
- rabl6a (RAB, member RAS oncogene family-like 6a)
- rabl6b (RAB, member RAS oncogene family-like 6b)
- rac1l
- rasd2a (RASD family member 2a)
- rasd2b (RASD family member 2b)
- rasef (RAS and EF-hand domain containing)
- rasl10a (RAS-like, family 10, member A)
- rhobtb2a (Rho related BTB domain containing 2a)
- rhogc (ras homolog gene family, member Gc)
- rhoua (ras homolog family member Ua)
- rnd1a
- rnd2
- rrad (Ras-related associated with diabetes)
- sar1aa
- si:ch1073-165f9.2 (si:ch1073-165f9.2)
- si:ch211-11k18.4 (si:ch211-11k18.4)
- si:ch211-11n16.2 (si:ch211-11n16.2)
- si:ch211-209n20.1 (si:ch211-209n20.1)
- si:ch211-210p4.6 (si:ch211-210p4.6)
- si:dkey-13a21.4 (si:dkey-13a21.4)
- si:dkey-16l2.16 (si:dkey-16l2.16)
- si:dkey-32e23.4 (si:dkey-32e23.4)
- si:dkeyp-30d6.2 (si:dkeyp-30d6.2)
- si:dkeyp-59c12.1 (si:dkeyp-59c12.1)
- srla (sarcalumenin a)
- srlb (sarcalumenin b)
- trim23 (tripartite motif containing 23)
- tubb1 (tubulin, beta 1 class VI)
- tubb2b (tubulin, beta 2b)
- tubb6 (tubulin, beta 6 class V)
- zgc:110286 (zgc:110286)
- zgc:112183 (zgc:112183)
- zgc:158270 (zgc:158270)
- zgc:171704 (zgc:171704)
- zgc:55558 (zgc:55558)
- zgc:77650 (zgc:77650)
- zmp:0000000527 (zmp:0000000527)

Genes annotated directly: enables, IBA (29):
bms1 ift22 mtg1 septin12 septin15 septin2 septin3 septin5b septin6 septin8a septin8b septin9b si:ch1073-365p7.2 si:ch211-139n6.3 si:ch211-282j17.13 si:ch211-285c6.1 si:ch73-170d6.2 si:ch73-308m11.1 si:dkey-120c6.5 si:dkey-185m8.2 si:dkey-23k10.5 si:dkey-88n24.11 si:dkeyp-69e1.8 tsr1 zgc:158417
zgc:172091 zgc:172131 zgc:194443 zgc:63587

Genes annotated directly: enables, IEA; ISS; IBA (18):
dnm1l, eef1a1l1, eef2b, gfm1, gfm2, lsg1, nras, opa1, rab13, rab18b, rab4a, rab4b, ran, rap1b, rasef2, rasl12, rhot1a, rhot2

Genes annotated directly: enables, IEA; IBA (65):
- agap1
- agap2
- agap3
- arfrp1 (ARF related protein 1)
- atl1
- cplane2 (ciliogenesis and planar polarity effector 2)
- cracr2aa (calcium release activated channel regulator 2Aa)
- cracr2ab (calcium release activated channel regulator 2Ab)
- diras1b
- diras2
- dnajc27 (DnaJ heat shock protein family (Hsp40) member C27)
- dnm1b (dynamin 1b)
- eef1a1l3 (eukaryotic translation elongation factor 1 alpha 1, like 3)
- eef2a.1 (eukaryotic translation elongation factor 2a, tandem duplicate 1)
- eef2l2 (eukaryotic translation elongation factor 2, like 2)
- gbp4 (guanylate binding protein 4)
- gtpbp10 (GTP binding protein 10)
- hbs1l
- kras
- mfn2 (mitofusin 2)
- mrasb (muscle RAS oncogene homolog b)
- mtg2
- mxa (myxovirus (influenza) resistance A)
- mxb (myxovirus (influenza) resistance B)
- mxc (myxovirus (influenza virus) resistance C)
- mxd (myxovirus (influenza virus) resistance D)
- mxe (myxovirus (influenza virus) resistance E)
- mxf (myxovirus (influenza virus) resistance F)
- mxg (myxovirus (influenza virus) resistance G)
- rab11a (RAB11a, member RAS oncogene family)
- rab1aa (RAB1A, member RAS oncogene family a)
- rab25a (RAB25, member RAS oncogene family a)
- rab31 (RAB31, member RAS oncogene family)
- rab33bb (RAB33B, member RAS oncogene family b)
- rab34b (RAB34, member RAS oncogene family b)
- rab38c (RAB38c, member of RAS oncogene family)
- rab3b (RAB3B, member RAS oncogene family)
- rab3c (RAB3C, member RAS oncogene family)
- rab3da (RAB3D, member RAS oncogene family, a)
- rab3db (RAB3D, member RAS oncogene family, b)
- rab40b (RAB40B, member RAS oncogene family)
- rab41 (RAB41, member RAS oncogene family)
- rab42b (RAB42, member RAS oncogene family)
- rab44 (RAB44, member RAS oncogene family)
- rab6a (RAB6A, member RAS oncogene family)
- rabl2 (RAB, member of RAS oncogene family-like 2)
- rap1ab (RAP1A, member of RAS oncogene family b)
- rap2aa (RAP2A, member of RAS oncogene family a)
- rap2ab (RAP2A, member of RAS oncogene family b)
- rerg (RAS-like, estrogen-regulated, growth inhibitor)
- rhoaa (ras homolog gene family, member Aa)
- rhoab (ras homolog gene family, member Ab)
- rhoac (ras homolog gene family, member Ac)
- rhobtb1 (Rho related BTB domain containing 1)
- rhobtb2b (Rho related BTB domain containing 2b)
- rhobtb4 (Rho related BTB domain containing 4)
- rhocb (ras homolog family member Cb)
- rhoga (ras homolog family member Ga)
- rhoh (ras homolog family member H)
- rhoj (ras homolog family member J)
- rhoub (ras homolog family member Ub)
- si:ch211-133l11.10 (si:ch211-133l11.10)
- si:dkey-34d22.2 (si:dkey-34d22.2)
- srpra (SRP receptor subunit alpha)
- unm_sa911 (un-named sa911)

Genes annotated directly: enables, IEA; ISS (6):
arl3b, eif2s3, gtpbp3, rasl11a, rasl11b, rergla

Further genes annotated to more specific terms (7):
- gngt1 (G protein subunit gamma transducin 1)
- gng14 (G protein subunit gamma 14)
- gngt2b (G protein subunit gamma transducin 2b)
- si:ch211-286b5.5 (si:ch211-286b5.5)
- gng4 (G protein subunit gamma 4)
- gng10 (G protein subunit gamma 10)
- si:dkey-204f11.64 (si:dkey-204f11.64)

GO term: GTPase activity
Catalysis of the reaction: GTP + H2O = GDP + H+ + phosphate.
Identifier: GO:0003924
Parent terms: is a ribonucleoside triphosphate phosphatase activity
Child terms with annotated genes: G protein activity (79); GTPase-dependent fusogenic activity (1)
